normal growth on staurosporine
Schizosaccharomyces pombe, PomBase single-locus phenotype annotations

A phenotype in which vegetative cell population growth is normal (i.e. indistinguishable from wild type) in a medium containing staurosporine.

Identifier: FYPO:0001238
Synonyms: normal cell population growth in presence of staurosporine; normal cell population growth on staurosporine; normal vegetative cell population growth on staurosporine
Parent terms: is a normal vegetative cell population growth

Genes whose perturbation gives this phenotype (8):
- atf1 (Atf-CREB family transcription factor Atf1): atf1delta (deletion, cell growth assay) PMID:9585505
- bfr1 (plasma membrane brefeldin A efflux transporter Bfr1): bfr1delta (deletion, cell growth assay) PMID:9532803
- crm1 (karyopherin/importin beta family nuclear export signal receptor Crm1): crm1-K1 (amino_acid_mutation, Not assayed or wild type, cell growth assay) PMID:11318103; crm1-F1 (amino_acid_mutation, Not assayed or wild type, cell growth assay) PMID:11318103
- pap1 (DNA-binding transcription factor, oxidative stress-responsive Pap1/Caf3): pap1delta (deletion, cell growth assay) PMID:9532803
- pck1 (protein kinase C (PKC)-like Pck1): pck1delta (deletion, cell growth assay) PMID:8943330
- pmk1 (MAP kinase Pmk1): pmk1delta (deletion, cell growth assay) PMID:8943330
- pop1 (cullin 1 adaptor protein Pop1): pop1delta (deletion, cell growth assay) PMID:9203581
- spk1 (MAP kinase Spk1): spk1delta (deletion, cell growth assay) PMID:1899230
